PMC4891409 F1
Homo sapiens, Enrichr library PFOCR Pathways 2023

Study: PMC4891409
Set type: genes read from a pathway figure of a published paper
Resource: https://pfocr.wikipathways.org/

Genes (27):
APC, CASP9, CDK2, ETS1, FOXM1, GALNT7, HDAC1, HGF, IGF1R, IRF9, JAK1, MAX, MYC, PDK1, PDK2, PLK2, PTEN, RUNX3, SIRT1, SKP2, SMAD2, SMAD3, SMAD4, STAT1, STAT3,
TGFBR1, XIAP
